ZBED5 (zinc finger BED-type containing 5)
Homo sapiens, ChEA3 tissue library, cervix

Content: genes co-expressed with the factor in samples of this tissue

Co-expressed genes (300):
CCT6A3P RBM12B CEP295 ZNF300 RNPC3 ALG10B PTCD3 TTC14 TAF1D EPM2AIP1 ZNF451 PTPN4 BRWD1 MRE11 SETD6 FAM76B ZNF195 CCT6A2P SLC25A36 MPHOSPH9 ZNF207 ZNF572 CREBZF SCO1 PRPF39
ZC3H11A BIRC6 WDR11 ZNF248 AHSA2P DMXL1 PHIP PRP4K ATM DDX17 BTAF1 SMCHD1 ETAA1 DGKE CHML VWDE KNTC1 U2SURP TARBP1 PRTG ZBTB37 PAXBP1 PTAR1 RP11-1070B7.3 PUS7L
TLL1 SLC11A2 RGPD8 MCM9 RP11-631M21.7 ZNF621 VPS13A PDE4D RABGGTB NKTR RAG2 USP34 ZNF594 CCDC66 THOC1 USP45 NAA25 CTAGE7P ANKRD36 TUT4 SLC4A7 ATR RBM15 RP11-573D15.1 PCF11
NR2C1 PEX1 ANKRD10 MKLN1 ZNF121 FBXO22 CLHC1 TOR1AIP2 FNBP4 RANBP2 SMIM18 ERCC6L2 CPSF6 FBXO9 SNX13 EIF3FP1 ZNF37A NUDT13 SHPRH AC024560.3 ETNK1 TRAF5 TRIM52 ANAPC5 SCAI
AC013267.1 CCAR1 ZBTB26 ZNF714 UBN2 UBR5 HSPA8P19 CSPP1 TRPM7 ZBED6 ZGRF1 SLF1 PANK3 REV1 LUC7L3 HECTD2 CEP350 SCML1 EIF4A2 RP11-384B12.2 HMGB1P7 WDR33 ZNF460 MON2 RANBP6
ZNF780A AC064850.4 SRSF10 GEN1 PTCD2 EFHC1 NR2C2 TAS2R63P PTBP2 THOC2 LETMD1 KLHL31 FAM185A RP11-619A10.1 DMTF1 OTUD3 MTBP GK5 GNL3 WDR35 POTEF RP11-210N13.1 PMS2P3 RCOR3 TRNT1
RP11-241F15.1 SFMBT1 BDP1 AC092881.1 CHD9 MTERF2 FRA10AC1 RNF169 TTC21B TIA1 MRPL15P1 RP11-384B12.3 ZNF623 RP11-578F21.1 KHDC4 KCTD9P1 SACS RP11-107K17.2 SLC35F5 AHCTF1 CBX5P1 SREK1 ZNF678 CAPN7 SLITRK5
TMEM161B RP11-278C7.2 PHF3 PHOSPHO2 S100PBP ZDBF2 RNF138P1 TCERG1 ZFP62 MAT2A PDSS1P2 RPS3AP2 RBAK ZSCAN12 RBM26 SLC60A2 CRBN RP11-192M23.1 TAS2R15P RBM5 GGNBP2 ZDHHC23 YTHDC2 MLH3 RPL6P9
CEP57 NOL8 WDR5B ZRANB2 RANBP3L SP7 SPIN3 MRPS25 SUPT7L FANCB USP24 RPL7P17 ANKRD20A8P MTX3 PIK3C2A DNM1L RLIM UBR2 FZD3 FAM219B SENP6 CCNJP2 CEP152 SLC2A11 CHD1
CCDC144BP DOP1A IQCB1 PDE7A ZSCAN29 ZMYM2 HPS4 ZKSCAN8 NHLRC2 ATAD1 XRCC2 LCORL KLHL15 RSRP1 ATAD5 ARID2 SCAF11 TAS2R20 NEU3 ZBED8 VCPIP1 AL356585.1 AL356585.2 SLC5A3 RP11-480G7.2
TAS2R64P KDM5A TUBE1 MDM4 RMP64 VPS13C PNISR RP11-18B3.3 PARP6 RHEBP3 NUFIP2 TASOR2 ZNF449 ZFAND1 ZNF326 RIF1 REV3L DCAF13P3 SRSF2 RP11-123N4.4 CENPF KLHL11 ZYG11A AP000866.1 LBHD1
SLC16A6P1 TAS2R50 TAS2R31 CRYZP1 TAS2R3 SPICE1 RP11-477E3.2 IMMP1LP1 NTAN1P2 ACKR4 CEP290 CEP95 PSMG4 DDHD1 ZFC3H1 RP11-474D14.2 ZXDA SLC10A5 COG8 SRSF11 SDHCP3 ARGFXP2 CTD-2026D20.3 SMCO3 LRP6
